Organism: Homo sapiens
Source: miEAA, NPInter mature

microRNAs (1):
- hsa-miR-106a-3p

microRNA set: RP11-178A10.1
